MAGEH1
Homo sapiens, miEAA, NPInter mature

microRNAs (38):
- hsa-miR-141-3p
- hsa-miR-30e-3p
- hsa-miR-513a-3p
- hsa-miR-3145-3p
- hsa-miR-548o-3p
- hsa-miR-1323
- hsa-miR-30c-1-3p
- hsa-miR-548a-3p
- hsa-miR-2053
- hsa-miR-944
- hsa-miR-4275
- hsa-miR-548e-3p
- hsa-miR-589-3p
- hsa-miR-1305
- hsa-miR-302a-3p
- hsa-miR-3166
- hsa-miR-30d-3p
- hsa-miR-7-2-3p
- hsa-miR-1248
- hsa-miR-377-3p
- hsa-miR-30a-3p
- hsa-miR-494-3p
- hsa-miR-3133
- hsa-miR-1277-3p
- hsa-miR-30b-3p
- hsa-miR-4282
- hsa-miR-1279
- hsa-miR-617
- hsa-miR-548g-3p
- hsa-miR-200a-3p
- hsa-miR-375-3p
- hsa-miR-124-3p
- hsa-miR-4261
- hsa-miR-200b-3p
- hsa-miR-548p
- hsa-miR-922
- hsa-miR-548f-3p
- hsa-miR-1225-3p
